# hsa05412 Arrhythmogenic right ventricular cardiomyopathy ARVC

Organism: Homo sapiens
Source: miEAA, miRWalk Pathways mature

microRNAs (111):
hsa-miR-15b-5p, hsa-miR-378a-5p, hsa-miR-192-5p, hsa-miR-24-3p, hsa-miR-10a-5p, hsa-miR-361-5p, hsa-miR-1-3p, hsa-miR-16-5p, hsa-miR-335-5p, hsa-let-7b-5p, hsa-miR-1303, hsa-miR-142-3p, hsa-miR-9-3p, hsa-miR-149-5p, hsa-miR-222-3p, hsa-miR-214-3p, hsa-miR-455-3p, hsa-miR-145-5p, hsa-miR-378a-3p, hsa-miR-215-5p, hsa-miR-615-3p, hsa-miR-1226-3p, hsa-miR-769-3p, hsa-miR-1307-3p, hsa-miR-590-3p,
hsa-miR-194-5p, hsa-miR-96-5p, hsa-mir-31, hsa-miR-125b-5p, hsa-miR-197-3p, hsa-miR-124-3p, hsa-miR-141-3p, hsa-miR-484, hsa-let-7d-5p, hsa-miR-19b-1-5p, hsa-miR-532-3p, hsa-miR-877-3p, hsa-miR-193b-3p, hsa-miR-182-5p, hsa-miR-92a-3p, hsa-miR-29a-3p, hsa-miR-17-5p, hsa-miR-92b-3p, hsa-miR-644a, hsa-miR-206, hsa-miR-326, hsa-miR-185-5p, hsa-miR-331-3p, hsa-miR-10b-5p, hsa-miR-200c-3p,
hsa-miR-200a-3p, hsa-miR-1229-3p, hsa-miR-30a-5p, hsa-miR-99b-5p, hsa-miR-133a-3p, hsa-miR-7-5p, hsa-miR-339-5p, hsa-miR-769-5p, hsa-miR-429, hsa-let-7e-5p, hsa-miR-138-5p, hsa-miR-196a-5p, hsa-miR-155-5p, hsa-let-7c-5p, hsa-miR-99b-3p, hsa-miR-218-5p, hsa-miR-324-5p, hsa-miR-1295a, hsa-miR-1227-3p, hsa-miR-93-3p, hsa-let-7a-5p, hsa-let-7f-5p, hsa-miR-340-5p, hsa-miR-186-5p, hsa-miR-27b-5p,
hsa-miR-23a-3p, hsa-miR-25-3p, hsa-miR-935, hsa-miR-3176, hsa-miR-26a-5p, hsa-miR-23b-3p, hsa-miR-103a-3p, hsa-miR-744-5p, hsa-miR-100-5p, hsa-miR-877-5p, hsa-miR-221-3p, hsa-miR-375-3p, hsa-miR-92b-5p, hsa-miR-18a-3p, hsa-miR-196b-5p, hsa-miR-31-5p, hsa-miR-32-5p, hsa-miR-21-5p, hsa-miR-98-5p, hsa-miR-30c-5p, hsa-miR-342-3p, hsa-miR-26b-5p, hsa-miR-1180-3p, hsa-miR-9-5p, hsa-miR-652-3p,
hsa-miR-320a-3p, hsa-miR-148b-3p, hsa-miR-200b-3p, hsa-miR-296-3p, hsa-miR-34a-5p, hsa-miR-93-5p, hsa-miR-671-5p, hsa-miR-324-3p, hsa-miR-204-5p, hsa-miR-423-5p, hsa-miR-183-5p
